Organism: Candidozyma auris
Source: Gene Ontology annotations
Aspect: molecular function
Evidence codes: IEA electronic annotation

Genes annotated directly: enables, IEA (98):
CJI97_003499, CJI97_004930, CJI97_003431, CJI97_005464, CJI97_003806, CJI97_003995, CJI97_002040, CJI97_000291, CJI97_005641, CJI97_004179, CJI97_002387, CJI97_004403, CJI97_005060, CJI97_000551, CJI97_004399, CJI97_001548, CJI97_004432, CJI97_003204, CJI97_004777, CJI97_002843, CJI97_002572, CJI97_003996, CJI97_005096, CJI97_005414, CJI97_000730,
CJI97_003527, CJI97_004101, CJI97_005617, CJI97_000899, CJI97_002905, CJI97_000289, CJI97_003013, CJI97_000292, CJI97_001475, CJI97_005364, CJI97_004205, CJI97_002964, CJI97_002970, CJI97_003895, CJI97_003994, CJI97_005413, CJI97_002030, CJI97_003430, CJI97_005007, CJI97_000173, CJI97_001691, CJI97_003064, CJI97_003356, CJI97_000432, CJI97_000554,
CJI97_000754, CJI97_003451, CJI97_002665, CJI97_000736, CJI97_002244, CJI97_003864, CJI97_005516, CJI97_002089, CJI97_002734, CJI97_005495, CJI97_001699, CJI97_005632, CJI97_005158, CJI97_003902, CJI97_002847, CJI97_001256, CJI97_005331, CJI97_003515, CJI97_002884, CJI97_005298, CJI97_000458, CJI97_002687, CJI97_000286, CJI97_003810, CJI97_000840,
CJI97_003809, CJI97_001111, CJI97_004800, CJI97_000598, CJI97_001003, CJI97_005479, CJI97_002485, CJI97_003048, B9J08_005073, CJI97_000526, CJI97_002251, CJI97_003800, B9J08_003732, CJI97_003018, CJI97_004667, CJI97_001989, CJI97_003677, CJI97_002952, CJI97_004813, CJI97_005086, CJI97_002041, CJI97_002636, CJI97_000340

GO term: protein tyrosine kinase activity
Catalysis of the reaction: ATP + a protein tyrosine = ADP + protein tyrosine phosphate.
Identifier: GO:0004713
Synonyms: protein-tyrosine kinase activity
Parent terms: is a protein kinase activity
